vesicle coat (GO:0030120)
Mus musculus, miEAA, GO Annotations indirect mature

microRNAs (2):
- mmu-miR-9-5p
- mmu-miR-181a-5p
